# NONHSAG032230

Organism: Homo sapiens
Source: miEAA, NPInter mature

microRNAs (4):
- hsa-miR-362-5p
- hsa-miR-377-3p
- hsa-miR-152-3p
- hsa-miR-329-3p
